microRNA set: axon initial segment (GO:0043194)
Species: Mus musculus
Database: miEAA, GO Annotations indirect mature

microRNAs (108):
- mmu-miR-466l-5p
- mmu-miR-146a-3p
- mmu-miR-295-3p
- mmu-miR-342-3p
- mmu-miR-5106
- mmu-miR-3470b
- mmu-miR-136-5p
- mmu-miR-129-5p
- mmu-miR-124-3p
- mmu-miR-758-3p
- mmu-miR-24-3p
- mmu-miR-466n-3p
- mmu-miR-301b-3p
- mmu-miR-3064-5p
- mmu-miR-374b-5p
- mmu-miR-10a-5p
- mmu-miR-327
- mmu-miR-377-3p
- mmu-miR-1954
- mmu-miR-5127
- mmu-miR-3110-5p
- mmu-miR-145a-5p
- mmu-miR-709
- mmu-miR-466i-5p
- mmu-miR-1195
- mmu-miR-298-5p
- mmu-miR-467g
- mmu-miR-1194
- mmu-miR-883a-5p
- mmu-miR-466d-3p
- mmu-miR-3074-5p
- mmu-miR-5101
- mmu-miR-200b-3p
- mmu-miR-539-5p
- mmu-miR-297a-5p
- mmu-miR-297b-3p
- mmu-miR-541-5p
- mmu-miR-339-5p
- mmu-miR-223-3p
- mmu-miR-3085-3p
- mmu-miR-149-5p
- mmu-miR-362-5p
- mmu-miR-466a-3p
- mmu-miR-129-1-3p
- mmu-miR-669f-3p
- mmu-miR-669m-3p
- mmu-miR-669b-5p
- mmu-miR-9-5p
- mmu-miR-466f-3p
- mmu-miR-291a-3p
- mmu-miR-467f
- mmu-miR-1981-5p
- mmu-miR-491-5p
- mmu-miR-532-3p
- mmu-miR-883b-5p
- mmu-miR-105
- mmu-miR-380-5p
- mmu-miR-1197-3p
- mmu-miR-30e-5p
- mmu-miR-294-3p
- mmu-miR-335-3p
- mmu-miR-143-3p
- mmu-miR-706
- mmu-miR-429-3p
- mmu-miR-340-5p
- mmu-miR-3087-3p
- mmu-miR-1187
- mmu-miR-302a-3p
- mmu-miR-15a-5p
- mmu-miR-1199-5p
- mmu-miR-181a-5p
- mmu-let-7b-5p
- mmu-miR-302b-3p
- mmu-miR-369-3p
- mmu-miR-466o-3p
- mmu-miR-190a-5p
- mmu-miR-743b-3p
- mmu-miR-466m-3p
- mmu-miR-1894-3p
- mmu-miR-200c-3p
- mmu-miR-466d-5p
- mmu-miR-302d-3p
- mmu-miR-451a
- mmu-miR-337-3p
- mmu-miR-1971
- mmu-miR-466e-5p
- mmu-miR-1896
- mmu-miR-344e-3p
- mmu-miR-5125
- mmu-miR-466e-3p
- mmu-miR-26a-5p
- mmu-miR-344d-3p
- mmu-miR-7b-5p
- mmu-miR-150-5p
- mmu-miR-1950
- mmu-miR-3089-5p
- mmu-miR-10b-5p
- mmu-miR-466k
- mmu-miR-466a-5p
- mmu-miR-129-2-3p
- mmu-miR-146a-5p
- mmu-miR-665-3p
- mmu-miR-17-5p
- mmu-miR-466p-5p
- mmu-miR-34b-5p
- mmu-miR-410-3p
- mmu-miR-425-5p
- mmu-miR-743a-3p
